Gene list: CACNA1C-AS3
Species: Homo sapiens
Database: Enrichr library lncHUB lncRNA Co-Expression
Set type: genes whose expression correlates most with the named gene across public RNA-seq samples
Resource: https://amp.pharm.mssm.edu/lnchub/

Genes (100):
ADAM20, AGO3, ALMS1, ANKAR, ANKRD36, ANKRD36B, ANKRD36C, ANKRD61, ASH1L, ATAD2B, ATXN1, BIRC6, BLTP1, BRWD1, C11orf65, CCDC144A, CCDC7, CDR1, CHD2, CPLANE1, DIP2C-AS1, ELK4, ELOA2, ELOA3BP, ELOA3DP,
ELOA3P, ERCC6L2, FAM186A, FAT4, GDAP2, GJA9, GPR21, GPR52, HELZ, HMBOX1, INO80D, KCNRG, KMT2C, LPP, MBD5, MGA, MYSM1, NBPF19, NEBL, NOTCH2NLA, OCLM, OR11H1, OR11H12, OR11H2, OR13H1,
OR1L4, OR1L6, OR2A2, OR2D2, OR51I2, OR5P2, PBOV1, PHC3, POU5F2, PRSS48, RC3H1, RGPD5, RGPD6, SHPRH, SPATA31G1, SPDYE1, SPDYE16, SPDYE2, SPDYE21, SPDYE2B, SPDYE5, TAS2R13, TAS2R19, TAS2R3, TAS2R30,
TAS2R31, TAS2R4, TAS2R50, TNRC6B, TYW5, UBN2, USF3, VPS13B, WDPCP, WDR74, ZBED6, ZBTB20, ZBTB37, ZNF264, ZNF407, ZNF417, ZNF460, ZNF483, ZNF519, ZNF587B, ZNF717, ZNF782, ZNF805, ZNF841, ZNF852
